# 15885264-Table1

Organism: Homo sapiens
Source: Harmonizome dataset GeneSigDB Published Gene Signatures
Set type: PubMedID
Association: gene-PubMedID associations by PubMedID of publication reporting gene signature
Measurement: association by data aggregation

Genes (111):
ACKR3, ACTA1, ADM, ANGPTL4, ANKRD1, AREG, ARFIP2, ARG2, ATF3, ATF4, BCL2L1, BIRC5, BUB1, CASP1, CCL17, CCL2, CCL7, CCN1, CCN2, CCNB2, CDC42EP4, CDK1, CDKN1A, CDKN2B, CEBPD,
CLU, COL3A1, COL8A1, CSTB, CTSC, CTSH, CTSK, CTSS, CXCL1, CXCL14, DDIT4, DNAJB9, DNAJC5, EGR1, ELN, ERRFI1, F3, FAS, FOS, FOSL1, FPR1, GADD45A, GADD45G, GCLC, GCLM,
GLRX, GSR, HMOX1, HSPA1A, HSPA1B, HSPB8, HSPH1, IFRD1, IL33R, IL4R, INTS8, ITGB2, JUNB, KLF6, KRAS, KRT13, KRT18, KRT19, KRT8, LCN2, LOX, LRG1, MAP2K3, MAP3K6, MEF2A,
MKI67, MME, MPEG1, MYC, MYH1, MYL1, NFIL3, NFKBIA, NREP, PDK4, PLAUR, PLPP1, PSMC2, PSMD11, PSMD3, PTGES, PTP4A1, RAN, RASD1, RGCC, SERPINA3, SERPINE1, SGK1, SLK, SLPI,
SOCS3, SPHK1, SQSTM1, TFRC, THBS1, TIMP1, TNC, TNNT3, TOP2A, TUBB2B, TXNRD1

Study: PMID:15885264
Link: http://genesigdb.org/genesigdb/signaturedetail.jsp?signatureId=15885264-Table1
